# Sdcbp

Organism: Mus musculus
Source: miEAA, miRTarBase mature

microRNAs (2):
mmu-miR-155-5p mmu-miR-149-5p
